# L-asparagine:sodium symporter activity (GO:0140901)

Organism: Mus musculus
Source: miEAA, GO Annotations indirect mature

microRNAs (2):
- mmu-miR-9-5p
- mmu-miR-15a-5p
